# PD133464

Organism: Homo sapiens
Source: Probes & Drugs

Targets (6):
- SIGMAR1 (sigma receptor chaperone 1): biochemical pActivity 6.75
- EBP (EBP cholestenol delta-isomerase): biochemical pActivity 7.34
- ADRA1A (adrenoceptor alpha 1A): biochemical pActivity 6.11
- ADRA1D (adrenoceptor alpha 1D): biochemical pActivity 6.11
- HTR1A (5-hydroxytryptamine receptor 1A): biochemical pActivity 6.09
- ADRA1B (adrenoceptor alpha 1B): biochemical pActivity 6.11
